Organism: Homo sapiens
Source: Rat Genome Database disease ontology annotations
Evidence codes: IEP expression pattern

Genes annotated directly (1):
- HDAC8 (histone deacetylase 8): IEP PMID:16771768

Further genes annotated to more specific terms (191):
AAAS ABAT ABCC9 ABL1 ACTL6A AFF2 AFG3L2 ALG1 ALG8 ALPL ANKRD11 AP4S1 ARID1A ARID1B ARMC9 ASXL1 ASXL3 ATN1 ATP1A3 BRAF BRPF1 BRWD3 BUD13 C3 CACNA1A
CACNA1E CBL CCL26 CDKL2 CENPC CHAMP1 CHD4 CHD7 CHRNB2 CITED2 CLCN4 CLDN5 COL1A1 COL1A2 COL5A1 CREBBP CSNK2A1 CTCF CXCL8 DDX3X DEAF1 DHX9 DNAH11 DNASE1L3 DNM1L
DNMT3A DSCAM DYNC2I1 DYRK1A EBF3 EFEMP1 EFTUD2 EIF2S3 EIF5A ERCC4 ERF FBN1 FGD1 FOXG1 FOXP1 FRMPD4 FRRS1L GATAD2B GCH1 GCK GDI1 GMPPA GNB2 GRIA3 GRIN1
GRIN2A GRIN2B GUCY1A1 HADHB HCFC1 HIVEP2 HLA-DQA1 HLA-DQB1 HNRNPK HTRA1 IL1RAPL1 KAT6A KAT6B KCNA1 KCNH1 KCNQ2 KCNQ3 KDM5B KMT2A KRAS LAMA1 LAS1L LMNA MADD MAPK8IP3
MBTPS2 MEGF10 METTL23 MIPEP MKS1 MPO MTFMT MTOR MYO15A MYO6 NALCN NEB NEXMIF NF1 NFASC NGLY1 NMNAT1 NONO NOS1 NOTCH2 NPC1 NPR2 NSD2 OGT PACS1
PCGF2 PEPD PGAP3 PHIP PIK3CA PLA2G2A PLA2G6 PLAA PMP22 POGZ POLR3A PPFIA3 PPRC1 PQBP1 PTGER2 PTGS2 PTPN11 PURA RAC1 RAC3 RAD21 RAI1 RBBP5 RBBP8 RFC1
RPH3A RPS6KA3 SCN2A SCN8A SDHD SFTPC SH3BP4 SHANK3 SLC12A2 SLC16A2 SLC18A2 SLC20A2 SLC35A2 SLC6A8 SMARCA4 SMC1A SNAP25 SPOP SPRY2 SPTBN4 STXBP1 TAC1 TAF1 TBCD TBCK
TCF4 TGDS TGFB2 TLR2 TP63 TUBA1A UGP2 UPF3B VIPR1 WDR44 WDR81 YPEL3 ZBTB18 ZBTB20 ZC4H2 ZNF469

Disease: Gastrointestinal Motility Disorders
Disorders affecting the motor function of any segment of the GASTROINTESTINAL TRACT from ESOPHAGUS to RECTUM.
Identifier: DOID:9000924
Parent terms: is a gastrointestinal system disease
Child terms with annotated genes: dyskinesia of esophagus (192)
